Organism: Homo sapiens
Source: Rat Genome Database disease ontology annotations
Evidence codes: EXP inferred from experiment; IAGP association of genotype and phenotype

Genes annotated directly (71):
- SHANK3 (SH3 and multiple ankyrin repeat domains 3): IAGP from ClinVar PMID:25741868
- COL3A1 (collagen type III alpha 1 chain): IAGP from ClinVar PMID:25741868
- CIT (citron rho-interacting serine/threonine kinase): IAGP from ClinVar PMID:25741868
- PTCH1 (patched 1): IAGP from ClinVar PMID:25637381
- CRH (corticotropin releasing hormone): EXP from CTD PMID:1914160
- BRAT1 (BRCA1 associated ATM activator 1): IAGP from ClinVar PMID:22279524
- MEF2C (myocyte enhancer factor 2C): EXP from CTD PMID:20412115
- CSNK2A1 (casein kinase 2 alpha 1): IAGP from ClinVar PMID:11574463
- TBL1XR1 (TBL1X/Y related 1): IAGP from ClinVar PMID:26769062
- NEXMIF (neurite extension and migration factor): IAGP from ClinVar PMID:25741868
- MT-TY (mitochondrially encoded tRNA tyrosine): IAGP from ClinVar PMID:11071502
- LRSAM1 (leucine rich repeat and sterile alpha motif containing 1): IAGP from ClinVar PMID:25741868
- DEAF1 (DEAF1 transcription factor): IAGP from ClinVar PMID:24668509; IAGP from ClinVar PMID:25741868; IAGP from ClinVar PMID:28492532
- MYT1L (myelin transcription factor 1 like): IAGP from ClinVar PMID:25741868
- FOXG1 (forkhead box G1): IAGP from ClinVar PMID:19578037
- KRAS (KRas proto-oncogene, GTPase): IAGP from ClinVar PMID:25741868
- UBE2A (ubiquitin conjugating enzyme E2 A): IAGP from ClinVar PMID:25741868
- ABCB4 (ATP binding cassette subfamily B member 4): IAGP from ClinVar PMID:17726488
- ZMYND11 (zinc finger MYND-type containing 11): IAGP from ClinVar PMID:25217958
- PRKAR1A (protein kinase cAMP-dependent type I regulatory subunit alpha): IAGP from ClinVar PMID:11115848
- HIBCH (3-hydroxyisobutyryl-CoA hydrolase): IAGP from ClinVar PMID:25741868
- MARS1 (methionyl-tRNA synthetase 1): IAGP from ClinVar PMID:24103465
- SCN8A (sodium voltage-gated channel alpha subunit 8): IAGP from ClinVar; IAGP from ClinVar PMID:25741868
- DDX3X (DEAD-box helicase 3 X-linked): IAGP from ClinVar PMID:25741868
- TSC2 (TSC complex subunit 2): IAGP from ClinVar PMID:25741868
- TGFBR2 (transforming growth factor beta receptor 2): IAGP from ClinVar PMID:21270064
- PAK3 (p21 (RAC1) activated kinase 3): IAGP from ClinVar PMID:25741868
- MED12 (mediator complex subunit 12): IAGP from ClinVar PMID:25741868
- OXT (oxytocin/neurophysin I prepropeptide): EXP from CTD PMID:18775368
- BRAF (B-Raf proto-oncogene, serine/threonine kinase): IAGP from ClinVar PMID:16474404
- TCF4 (transcription factor 4): IAGP from ClinVar; IAGP from ClinVar PMID:16199547; IAGP from ClinVar PMID:25741868
- CEBPA (CCAAT enhancer binding protein alpha): IAGP from ClinVar PMID:19731081
- ATP1A3 (ATPase Na+/K+ transporting subunit alpha 3): IAGP from ClinVar PMID:14499619; IAGP from ClinVar PMID:24468074
- MITF (melanocyte inducing transcription factor): IAGP from ClinVar PMID:10578055
- DSCAM (DS cell adhesion molecule): IAGP from ClinVar PMID:28191889
- RPS6KA3 (ribosomal protein S6 kinase A3): IAGP from ClinVar PMID:25741868
- TRH (thyrotropin releasing hormone): EXP from CTD PMID:8736133
- AARS1 (alanyl-tRNA synthetase 1): IAGP from ClinVar PMID:25741868
- FAT1 (FAT atypical cadherin 1): IAGP from ClinVar PMID:28492532
- SCN2A (sodium voltage-gated channel alpha subunit 2): IAGP from ClinVar PMID:27824329
- USH2A (usherin): IAGP from ClinVar PMID:10729113; IAGP from ClinVar PMID:24944099
- OGT (O-linked N-acetylglucosamine (GlcNAc) transferase): IAGP from ClinVar PMID:12724313
- MECP2 (methyl-CpG binding protein 2): IAGP from ClinVar PMID:10508514; IAGP from ClinVar PMID:25741868
- MSL3 (MSL complex subunit 3): IAGP from ClinVar PMID:25741868
- CPAP (centrosome assembly and centriole elongation protein): IAGP from ClinVar PMID:15793586
- ATM (ATM serine/threonine kinase): IAGP from ClinVar PMID:15054841
- MT-TE (mitochondrially encoded tRNA glutamic acid): IAGP from ClinVar PMID:28027978
- CACNA1A (calcium voltage-gated channel subunit alpha1 A): IAGP from ClinVar PMID:26467025
- H3-3B (H3.3 histone B): IAGP from ClinVar PMID:33268356
- RSPH4A (radial spoke head component 4A): IAGP from ClinVar PMID:16199547
- CAPRIN1 (cell cycle associated protein 1): IAGP from ClinVar PMID:25741868
- HUWE1 (HECT, UBA and WWE domain containing E3 ubiquitin protein ligase 1): IAGP from ClinVar PMID:25741868
- ATP7B (ATPase copper transporting beta): IAGP from ClinVar PMID:18373411
- GNB1 (G protein subunit beta 1): IAGP from ClinVar PMID:28087732
- ASXL3 (ASXL transcriptional regulator 3): IAGP from ClinVar PMID:25741868
- BMPR1B (bone morphogenetic protein receptor type 1B): IAGP from ClinVar PMID:25741868
- RNASEH2B (ribonuclease H2 subunit B): IAGP from ClinVar PMID:16845400
- EARS2 (glutamyl-tRNA synthetase 2, mitochondrial): IAGP from ClinVar PMID:22492562
- POGZ (pogo transposable element derived with ZNF domain): IAGP from ClinVar PMID:25741868
- FHL1 (four and a half LIM domains 1): IAGP from ClinVar PMID:25246303
- LINS1 (lines homolog 1): IAGP from ClinVar PMID:25741868
- NRAS (NRAS proto-oncogene, GTPase): IAGP from ClinVar PMID:25741868
- KCNA1 (potassium voltage-gated channel subfamily A member 1): IAGP from ClinVar PMID:23349320
- CLN8 (CLN8 transmembrane ER and ERGIC protein): IAGP from ClinVar PMID:28492532
- KCNQ2 (potassium voltage-gated channel subfamily Q member 2): IAGP from ClinVar PMID:25741868
- GPHN (gephyrin): IAGP from ClinVar PMID:28492532
- COL1A2 (collagen type I alpha 2 chain): IAGP from ClinVar PMID:11288717
- CTNNB1 (catenin beta 1): IAGP from ClinVar PMID:25741868
- ZBTB20 (zinc finger and BTB domain containing 20): IAGP from ClinVar; IAGP from ClinVar PMID:25741868
- LONP1 (lon peptidase 1, mitochondrial): IAGP from ClinVar PMID:25741868
- AFG2A (AAA ATPase AFG2A): IAGP from ClinVar PMID:25741868

Genes annotated directly: IAGP from ClinVar (13):
HIVEP2, WDR45, MTOR, HECW2, RELN, MYH9, VPS13B, MT-ATP6, ASH1L, EEF1A2, TOPORS, DLL1, KMT2A

Further genes annotated to more specific terms (1):
FAM13A

Disease: stereotypic movement disorder
A specific developmental disorder that is characterized by repeated, rhythmic, purposeless movements or activities such as head banging, nail biting, or body rocking.
Identifier: DOID:2303
Synonyms: body rocking; head banging; stereotyped repetitive movements; stereotypic movement disorders; stereotypy habit disorder
Parent terms: is a specific developmental disorder; is a Neurodevelopmental Disorders
Child terms with annotated genes: neurodevelopmental disorder with hypotonia, stereotypic hand movements, and impaired language (2)
